# histone methyltransferase complex (GO:0035097)

Organism: Caenorhabditis elegans
Source: WormEnrichr library GO Cellular Component GeneRIF Predicted zscore
Set type: genes predicted for the term from their co-expression with genes already linked to it

Genes (200):
T26C12.3, gfl-1, F16B12.6, spdl-1, sms-2, pqe-1, rsp-2, pqn-65, pkn-1, K07E3.2, F33H2.3, taf-3, smk-1, rad-54.L2, lin-66, spat-3, xnp-1, cdt-1, jhdm-1, lsy-12, cdc-14, egl-27, sex-1, dpy-22, ric-8,
citk-1, mig-14, T23C6.4, ebax-1, smc-3, dpy-28, igcm-3, coh-1, sftb-1, cdl-1, pqn-21, cnt-2, ten-1, bet-2, cdc-25.2, kle-2, epg-7, acin-1, panl-3, nrde-3, hlh-2, swsn-6, pig-1, inx-2, baz-2,
dpff-1, his-24, hmg-11, hel-1, rsp-6, T09B4.5, C35E7.5, hmg-1.2, mrg-1, chdp-1, rbr-2, gei-4, cdk-4, lin-15B, zen-4, EEED8.15, F13C5.2, mab-20, ZK1053.4, mis-12, hrpr-1, M02D8.3, hcp-6, F33E2.5, cls-3,
inx-3, sdc-1, mig-38, nrd-1, ubc-3, rif-1.1, nono-1, C05D9.7, lsy-2, unc-37, elof-1, lin-35, eya-1, xpo-1, K09E9.3, dhhc-1, sor-1, F52D10.2, ain-2, his-72, Y82E9BR.17, peli-1, cec-4, W05H9.2, gei-6,
cec-5, pxd-1, tam-1, pola-1, fox-1, ceh-86, ham-3, epg-2, set-16, cec-8, Y42H9AR.4, mec-8, bra-1, F44F1.6, wnk-1, nsy-1, pbrm-1, set-26, chd-7, dpy-21, let-19, emb-5, rtfo-1, tres-1, cdh-4,
die-1, epc-1, mcd-1, C39B5.2, swan-1, F36D3.1, hrpa-1, pcmd-1, adr-1, let-526, chaf-1, skr-21, asd-1, cfz-2, C17E4.20, capg-1, cht-1, ztf-29, snfc-5, dpy-27, ani-1, phf-15, lin-65, Y82E9BR.1, fbxc-51,
F28H6.4, swsn-4, set-10, let-418, C06E1.1, C07D10.5, C52B9.8, F53H1.4, swsn-7, htz-1, efl-1, prp-8, sax-3, bath-9, sop-2, pap-1, T05H10.4, atz-1, C01G6.3, lido-9, cya-1, cbp-1, dpy-26, cam-1, ZK154.5,
attf-2, swsn-1, mcm-7, lin-53, mes-4, top-1, F54D5.5, F48F7.6, cyd-1, E02D9.1, arrd-1, T24B8.3, top-2, F46H5.4, ztf-11, sdn-1, lsy-22, chd-3, ced-9, unc-84, hil-3, jmjd-2, F59C12.3, sys-1, alg-2
